P04375 5HT3 type receptor mediated signaling pathway
Mus musculus, miEAA, miRWalk Pathways mature

microRNAs (12):
mmu-miR-124-3p, mmu-miR-425-5p, mmu-miR-362-5p, mmu-miR-24-3p, mmu-let-7b-5p, mmu-miR-16-5p, mmu-miR-297a-5p, mmu-miR-340-5p, mmu-miR-149-5p, mmu-miR-181a-5p, mmu-miR-19b-3p, mmu-miR-9-5p
